nbpf1
Homo sapiens, Harmonizome dataset GeneRIF Biological Term Annotations

neuroblastoma breakpoint family, member 1. This gene is a member of the neuroblastoma breakpoint family (NBPF) which consists of dozens of recently duplicated genes primarily located in segmental duplications on human chromosome 1. This gene family has experienced its greatest expansion within the human lineage and has expanded, to a lesser extent, among primates in general. Members of this gene family are characterized by tandemly repeated copies of DUF1220 protein domains. Gene copy number variations in the human chromosomal region 1q21.1, where most DUF1220 domains are located, have been implicated in a number of developmental and neurogenetic diseases such as microcephaly, macrocephaly, autism, schizophrenia, mental retardation, congenital heart disease, neuroblastoma, and congenital kidney and urinary tract anomalies. Altered expression of some gene family members is associated with several types of cancer. This gene family contains numerous pseudogenes. [provided by RefSeq, Apr 2013] (NCBI Entrez Gene Database, 55672)

Set type: biological term
Association: gene-biological term associations from literature-supported statements describing functions of genes
Measurement: association by literature curation

Genes (3):
CBY1, CLU, NBPF1
